Organism: Mus musculus
Source: Enrichr library MGI Mammalian Phenotype 2017
Set type: genes associated with a phenotype

Genes (11):
Ccm2 Cdh5 Crebbp Mapk7 Med1 Plcg1 Ptk2 Rasa3 Rasip1 Tie1 Wasf2

Gene set: MP:0003542 abnormal vascular endothelial cell development
